# ZNF439 (zinc finger protein 439)

Organism: Homo sapiens
Source: ChEA3 tissue library, retina
Content: genes co-expressed with the factor in samples of this tissue

Co-expressed genes (300):
ZNF529, ZNF382, HUNK, ZNF585A, ZNF431, FAM227A, ZNF546, ZNF542P, ZNF649, ZNF224, ZNF793, ZFP14, RYR3, ZNF814, NEXMIF, ARMCX4, ZNF549, ZNF548, ZNF334, L3MBTL1, ZNF43, DET1, ZNF840P, GTF2IRD2, ZNF285,
ZNF226, ZNF8, ZNF493, CHRNA7, AC024560.3, BCLAF3, HEMK2, DRC8, ZNF568, LRRC74BNL, ZNF667, SCD5, TM2D3, ZNF286B, ZNF280D, CTD-2554C21.2, LSAMP, GPR137C, LINS1, ARL10, TBCK, ZNF135, ZNF726, ZNF677, ZNF506,
STARD9, ZNF100, ZNF785, ZNF583, NTRK3, ZNF626, ZNF559, ZNF419, CACNA1A, CEP43, ZNF445, CACNA1C, DZANK1, HYDIN2, NCALD, RP11-111M22.2, C17orf75, RRN3P1, CCDC180, ZNF891, ARPIN, TVP23A, POLR1HASP, ZNF429, XKR4,
CDH7, LINC02210, ZNF418, PPM1K, PIK3C3, PDE10A, DCDC1, ZNF385C, ZNF333, ZNF528, RPS6KA5, ZNF441, GSDMB, SCAND2P, CACNA1E, SOCS7, STXBP4, ZNF37BP, ZNF527, ZNF471, ZNF829, ZNF430, SEPTIN7P2, SLC35A5, ZBTB8B,
SLC1A6, UNC80, CCDC144BP, KRABD5, CSMD2, PEG3, GTF2H5, ZNF587, ZNF558, ZNF154, ZNF826P, DMAC2L, ZDHHC15, NDUFAF5, DDHD1, RIPOR2, CSPG4P12, ZC3H8, FGF13, ZNF663P, TRMT9B, ZNF766, GFOD2, ZNF788P, CLK3,
DPY19L3, CDKL5, AK9, DISP2, ST8SIA5, ABAT, PEAK1, TPTEP1, PXYLP1, GSTM2, EFHC1, ZNF585B, ZNF234, GRIN2B, ADCY10P1, ASXL3, DACT3, PHACTR3, ZFP28, FNTA, ZNF562, CECR2, C12orf56, NHS, HERC2P9,
KLF8, ZNF383, GPR85, UNC79, CHRM5, ZSCAN30, ZNF264, USP41P, ZNF780A, WDR72, ZNF66, ZNF85, ZNF397, HEMK1, ZNF776, THUMPD1, HINFP, FBXL20, RNF115, USP33, INTS6L, FRMD7, EIF2AP4, GRIA1, LRIG2,
ODF2L, CDH8, FSD2, AR, ZNF44, INTU, METTL6, PAK3, ANGPT4, ZNF37A, RSKR, ZBTB8A, AP4S1, GALNT8, LRP2BP, ALG9, ZNF83, ZNF578, PIPOX, ZNF624, ZNF480, ZNF283, CEP162, PAK1, ZNF605,
KCTD19, ZNF559-ZNF177, GPALPP1, ZNF70, DRAXIN, FIRRM, C12orf76, CRLF3, PDE1B, ZNF519, CCDC90B, NAIP, EPB41L4A, RFTN2, CSMD1, ADCYAP1R1, PCDH11X, PARP6, DDX25, AC074141.3, GALC, FAR2P2, ARIH1, RIC3, ZNF675,
MPV17L, KIN, TDRD9, PRRG3, ZNF765, ZNF347, ENTPD1, TTLL9, KPNA5, MTND2P40, ZNF713, CIBAR2, ORC4, MED28, ZNF789, CARD8, C2orf80, ASRGL1, ABCB4, BMS1P1, RPL23AP82, FAM221A, AP3B2, USP32P2, C2orf92,
ZNF630, SYT16, LARGE1, CACNA1D, LLNLF-187D8.1, SPEF2, ZIM2, ZNF570, ZNF571, CBLN2, IKZF4, SETD4, CYP4F35P, FER, SMIM8, LRCH3, USP32P1, GPR26, AMY2B, CACNB4, GABPB2, ZNF19, DSCAM, TCEANC, MUPP,
FTO, KIAA1328, SCYL3, ZNF221, OCM, B4GALNT2, PDE3B, FAM228B, KANSL1L, KATNAL2, ZNF253, KSR2, RP11-421K23.1, CECR7, DNAH10, TEX9, EYA3, ZNF660, LY6G5B, TUBGCP4, CES4A, ZNF470, GOLGA8J, TBC1D32, SKIDA1
